Erythroblasts, Blood
Homo sapiens, singleCellBase

Papers: dropEst:pipeline for accurate estimation of molecular counts in droplet-based single-cell RNA-seq experiments | Identification of enhancer of mRNA decapping 4 as a novel fusion partner of MLL in acute myeloid leukemia
Tissue: Blood

Markers, PMID 29921301 (3):
GYPA, CD36, TFRC

Markers, PMID 30833276 (1):
AHSP
